microRNA set: ER-associated misfolded protein catabolic process
Species: Homo sapiens
Database: miEAA, miRPathDB GO Biological process mature

microRNAs (1):
- hsa-miR-1296-5p
